increased duration of protein localization to mitotic spindle midzone
Schizosaccharomyces pombe, PomBase single-locus phenotype annotations

A cell phenotype observed in the vegetative growth phase of the life cycle in which one or more proteins is localized to the mitotic spindle midzone for a longer time than normal. The mitotic spindle midzone is the area in the center of the mitotic spindle where the spindle microtubules from opposite poles overlap.

Identifier: FYPO:0004884
Synonyms: increased duration of protein localisation to mitotic spindle midzone; increased duration of protein localization to spindle midzone during vegetative growth; prolonged protein localization to mitotic spindle midzone
Parent terms: is a abnormal protein localization to mitotic spindle midzone

Genes whose perturbation gives this phenotype (1):
- imp1 (importin alpha family nuclear import signal receptor adaptor Imp1): imp1delta (deletion, microscopy) PMID:32502403; imp1delta (deletion, microscopy) PMID:25963819
